Structure: larval olfactory receptor neuron Or45a
Species: Drosophila melanogaster
Database: Alliance of Genome Resources curated wild-type expression
Description: Larval olfactory receptor neuron (ORN) that expresses Or45a and outputs to larval uniglomerular projection neuron 45a in glomerulus 45a.
Identifier: FBbt:00100428
Synonyms: larval odorant receptor neuron Or45a; larval olfactory sensory neuron Or45a; larval ORN Or45a; larval OSN Or45a; ORN (Or45a); OSN (Or45a)
Parent terms: is a olfactory receptor neuron of dorsal organ

Genes expressed here (1):
- Or45a (Odorant receptor 45a): (larval stage, in situ reporter) PMID:19502424
